Organism: Homo sapiens
Source: KEA3, STRING library
Content: functional partners from STRING

Associated proteins (968):
A1BG-AS1, AAR2, ABCF1, ABI3, ACVR1B, ADAM17, ADCK1, ADGRB3, ADGRL3, ADNP, ADO, ADRA1D, ADRB2, AFDN, AGAP1, AGBL2, AHNAK, AHNAK2, AIRIM, AKAP17A, AKR1B10, AKT1, AKT1S1, ALB, ALDH1B1,
ALDH2, ALK, AMBRA1, AMOT, ANAPC1, ANAPC10, ANAPC5, ANKRD17, ANKRD44, ANKZF1, ANLN, ANXA11, ANXA3, AP1G2, AP5Z1, APC, APLNR, APMAP, APOA1, APOE, APP, AR, ARF3, ARF6, ARFGAP2,
ARGLU1, ARHGAP21, ARHGAP35, ARHGEF2, ARHGEF6, ARHGEF7, ARHGEF9, ARID1A, ARL6IP4, ASB16, ASF1A, ATG12, ATG13, ATG14, ATG5, ATG7, ATIC, ATM, ATP11C, ATP12A, ATP1A1, ATP1A4, ATP1B1, ATP1B3, ATP4A,
ATP6V0C, ATP7A, ATXN2L, AVP, AVPR1B, AXIN1, B3GNT8, BAG6, BAIAP2, BBS1, BCAR1, BCL2L1, BCL2L11, BDNF, BECN1, BIRC2, BIRC3, BLOC1S2, BRAF, BRCA1, BRD2, BRD3, BRD4, BRSK1, BRSK2,
BTG3, BTG4, BTRC, BUD23, C12orf57, C19orf53, C8orf33, CAB39, CACNA1S, CALCA, CAMK1, CAMSAP2, CAPN1, CAPN3, CARD11, CASP3, CASP8, CAV1, CBFB, CC2D1A, CCAR2, CCDC124, CCDC63, CCKBR, CCND1,
CCNI, CCNK, CCNT1, CD24, CD28, CD4, CD44, CD5, CDC23, CDC27, CDC34, CDC37, CDC42, CDC45, CDC5L, CDC73, CDCA7L, CDH1, CDH13, CDH19, CDK11B, CDK15, CDK5, CDK5R1, CDKN1A,
CDKN1B, CDKN2A, CDX1, CEND1, CEP250, CERT1, CFL1, CGN, CHCHD1, CHD1, CHD8, CHERP, CHRM1, CHRM4, CHRNA3, CHRNA5, CIP2A, CKAP5, CLASP1, CLASP2, CLCN2, CLEC16A, CLIP1, CLK2, CLK4,
CLNS1A, CLSTN1, CLUH, CNOT1, CNOT10, CNOT2, CNTN1, COL1A1, COL1A2, COMMD4, COX8A, CPSF3, CPSF7, CRB1, CRB2, CREB1, CREBBP, CRK, CROCC, CRTC1, CRTC2, CRTC3, CSDC2, CSF2, CSK,
CSNK1D, CSNK2A2, CSNK2B, CTDP1, CTLA4, CTNNB1, CTNND1, CTR9, CTTN, CUL1, CWC22, CWC27, CYCS, CYP1A1, CYP2A6, DACT2, DAP, DCAF1, DCTN1, DCX, DDX53, DGKB, DGKE, DHFR, DHX37,
DHX57, DHX8, DIDO1, DIPK1A, DLG1, DLG2, DLG3, DLG4, DLG5, DMAP1, DMD, DNAJC10, DNAJC17, DNAJC7, DOCK7, DOK2, DOK3, DPP6, DPY19L1, DRD4, DUSP12, DVL1, DVL2, DVL3, DYM,
DYRK1A, DYRK1B, DYSF, EFNB1, EGF, EGFR, EGR2, EHBP1L1, EHD1, EIF2AK2, EIF2S1, EIF4E, EIF4EBP1, EIF4G1, EIF4G2, ELF1, EML1, EML2, EML4, EMSY, EPHA3, EPHB3, EPS8, ERCC5, ERCC6,
ESR1, ESR2, ESYT3, EXD2, EYA3, EZR, F10, F11R, FAF2, FAM234B, FANCA, FANCC, FANCG, FAP, FAS, FASLG, FAT1, FAT3, FAU, FBLN2, FBN2, FBXL16, FBXO30, FBXO7, FBXW11,
FCHO1, FKBP1A, FKBP2, FN1, FNBP4, FOS, FOSB, FOSL1, FOSL2, FOXE1, FOXK1, FOXO1, FOXO3, FRMD6, FRYL, FTH1, FTL, FUBP1, FUCA1, G3BP2, GAB1, GAB2, GABRB2, GABRB3, GAK,
GAPDH, GAST, GATAD2A, GBF1, GBP4, GCG, GGA1, GGA3, GIGYF2, GINS1, GIT1, GNA11, GNA15, GNAO1, GNAS, GOLPH3, GPR37L1, GRAP, GRB2, GRB7, GRIK4, GRM8, GSAP, GSK3B, GSTM1,
GTF2A1, GTF2E1, GTF2E2, GTF2F1, GTF2F2, GUK1, H3-7, HAP1, HAUS5, HBD, HDAC1, HDAC5, HDAC6, HDAC7, HDAC9, HERC2, HIC2, HLA-DRB1, HMGN1, HMOX1, HNRNPDL, HPS6, HRAS, HSF1, HSP90AA1,
HSPA14, HSPB1, HSPBAP1, HTRA1, HTRA2, HTT, HUNK, IDE, IFNA17, IFNA2, IFNA21, IFNB1, IFNG, IGF1, IGF2R, IGHMBP2, IKBKG, IL2, IL4, ILK, ILKAP, IMPA1, INCENP, INPP5E, INS,
INTS10, INTS12, IPMK, IQCK, IRS1, ISYNA1, ITPKB, ITPRID2, ITSN2, IWS1, JAG1, JAG2, JPH3, JUN, JUND, KAT2A, KAT2B, KCNA1, KCNC4, KCNK18, KCNMA1, KCNS1, KCNU1, KCTD5, KDM3B,
KHSRP, KIF13A, KIF13B, KIF5B, KLC2, KLHL10, KPNA1, KRAS, KRT18, KRT5, KRTAP5-9, KSR1, LAMP1, LARP7, LATS1, LATS2, LEMD3, LENG8, LGALS4, LIMD2, LIMK2, LLGL1, LLGL2, LRCH4, LRP1B,
LRRC4, LRRC8A, LRRK1, LRRK2, MACF1, MAEA, MAP1B, MAP1S, MAP2, MAP2K1, MAP2K2, MAP2K7, MAP3K11, MAP3K9, MAP4, MAP7, MAP9, MAPK1, MAPK3, MAPK8, MAPKAP1, MAPRE1, MAPT, MARK1, MARK3,
MARK4, MAST1, MAU2, MBOAT2, MBP, MCF2, MCM3AP, MDM2, MED1, MED12, MED14, MED15, MED17, MED18, MED24, MED25, MED30, MED4, MEF2D, MEIOC, MELK, MEN1, MET, MIB1, MIB2,
MKKS, MLH1, MLST8, MMD, MPDZ, MPO, MPPED2, MRPL13, MRPL20, MRPL54, MSH2, MSN, MT-CO1, MTCL1, MTCL2, MTOR, MYC, MYCL, MYD88, MYL2, MYL9, MYO1B, MYO5B, MYO9A, MYOF,
MZT2B, NAA20, NAP1L5, NBR1, NCAPH, NCK1, NCKIPSD, NEDD4L, NEDD9, NEK1, NEK11, NEK2, NEK3, NELFA, NEMF, NF1, NF2, NFATC1, NFATC2, NFATC2IP, NFATC3, NFATC4, NFE2L1, NFKB1, NGF,
NKX2-1, NMUR1, NOD1, NOS3, NOTCH1, NOTCH2, NOTCH2NLA, NOTCH3, NOTUM, NPM3, NR1I2, NRBP2, NRG1, NRROS, NSMCE3, NTF3, NTF4, NTN1, NUAK1, NUAK2, NUMA1, NUMB, NUMBL, NUP214, OCLN,
OGT, OPRD1, OPRK1, OPRL1, OPRM1, ORC2, ORC3, ORC5, OSBP, OSBPL11, PAFAH1B1, PAK4, PALS1, PAPOLA, PARD3, PARD3B, PARD6A, PARD6B, PARD6G, PASK, PATJ, PAWR, PBRM1, PCBP1, PCBP2,
PCF11, PDGFRB, PDHX, PDLIM4, PDP1, PEX19, PFN4, PHAX, PHF1, PHF6, PHLPP1, PI3, PI4KB, PIK3C2B, PIK3C3, PIK3CA, PIK3R4, PIM3, PIN1, PINK1, PISD, PJA2, PKD1, PKM, PKN1,
PKN2, PLCB2, PLCB3, PLEK, PLXNB2, POGZ, POLR1G, POLR2A, POMC, POP1, PPM1B, PPP1CA, PPP1CB, PPP1R12A, PPP1R12C, PPP1R14B, PPP1R9A, PPP2CA, PPP2R2A, PPP2R5E, PPP3R1, PPP4C, PPP4R3A, PPP4R3B, PRICKLE1,
PRKAA1, PRKCE, PRKCI, PRKCZ, PRKD1, PRKDC, PRKN, PRL, PRPF40A, PRR5L, PRRT2, PRSS21, PRTN3, PSME3IP1, PSMG2, PSTK, PTEN, PTH, PTPA, PTPN11, PTPN2, PTPN21, PTPRD, PTPRZ1, PUM1,
PUSL1, PXK, PXN, PYGB, PYGL, PYGM, QKI, QRICH1, R3HDM1, RAB11A, RAB11FIP1, RAB11FIP2, RAC1, RAC2, RADIL, RAF1, RALGAPA1, RALGAPA2, RANBP3, RAP1A, RAP1B, RAP2B, RAPGEF1, RAPGEF6, RASSF1,
RB1CC1, RBIS, RBM25, RBM27, RBM39, RBM5, RDX, REL, RELA, REPS1, RHEB, RHO, RHOA, RHOC, RHOD, RHOT1, RICTOR, RIOK1, RIPK2, RMND5A, RMP64, RND3, RNF20, RNF41, RNGTT,
ROBO3, ROCK1, ROM1, RPL11, RPL7A, RPS15, RPS27A, RPS6, RPS6KA1, RPS6KA4, RPTOR, RSF1, RSRC2, RTF1, RTN1, RTN4, RUSF1, RYK, S100A8, SAG, SAP130, SAP30BP, SAV1, SCAF1, SCAF4,
SCAF8, SCGB1A1, SCRIB, SCT, SCYL3, SDAD1, SEC31A, SEC61A1, SEC61A2, SENP3, SERF2, SERPING1, SETDB1, SF1, SF3A3, SFN, SFTPA2, SHC1, SIK2, SIK3, SIN3A, SIPA1L1, SIX2, SKA1, SLC12A7,
SLC12A8, SLC18A2, SLC25A16, SLC26A5, SLC2A4, SLC3A2, SLC6A6, SLC7A11, SLC7A5, SLK, SMAD2, SMAD3, SMAD4, SMAD7, SMAP1, SMARCC2, SMG5, SMG6, SMG7, SMG9, SMURF1, SNAI1, SNCA, SNRK, SNX18,
SNX30, SNX4, SNX9, SOX10, SOX2, SP1, SPART, SPATS2, SPG21, SPHK2, SPINDOC, SPRED2, SPTLC1, SQSTM1, SRC, SRCAP, SRCIN1, SREK1, SRF, SRL, SRPK1, SRPK2, SRRM1, SRRM2, SRSF11,
SRSF2, SSH1, SSRP1, SST, SSU72, STAT1, STAT3, STEEP1, STK11, STK11IP, STK24, STK3, STK4, STMN1, STRADA, STRADB, STUB1, STX3, STX4, SUCLG1, SUDS3, SUGP1, SUN2, SUPT16H, SYMPK,
SYNE2, SYNPO2, SYNRG, SZRD1, TAB1, TAF5L, TAOK1, TAOK2, TAOK3, TBC1D1, TBC1D14, TBC1D16, TBC1D4, TBC1D5, TBK1, TBPL1, TCERG1, TCF20, TCOF1, TEAD1, TEAD2, TEAD3, TEAD4, TFRC, TH,
THADA, TIA1, TIAM1, TJP1, TLK1, TLK2, TLR4, TMA7, TMCC2, TMEM214, TNF, TNS1, TOE1, TONSL, TOR1AIP2, TP53, TP53BP2, TRAF2, TRAF6, TRAK1, TRAK2, TRIM8, TRIP10, TRIP12, TRMT1L,
TRPM7, TSC2, TSLIG3A, TSSK1B, TTI2, TUBG1, TUBGCP2, TXNDC9, UBAP2L, UBE2E2, UBE4B, UBL7, UIMC1, UNG, USP10, USP21, USP24, USP28, USP34, USP47, USP9X, UTRN, UVRAG, VANGL1, VANGL2,
VCL, VEGFA, VEGFC, VEZF1, VRK1, VSIG2, WBP11, WDR4, WDR64, WDR82, WDTC1, WNT1, WNT2, WNT5A, WT1, WWC1, XAB2, XPO6, XPO7, XRN2, YAP1, YBX1, YEATS2, YEATS4, YTHDF2,
YWHAB, YWHAE, YWHAG, YWHAH, YWHAQ, YWHAZ, ZC3H18, ZC3H4, ZC3H7A, ZC3HAV1, ZFTA, ZNF143, ZNF296, ZNF423, ZNF622, ZNF706, ZNF75A, ZNF75D

Kinase: MARK2 (microtubule affinity regulating kinase 2)
